Gene list: PMC12198892-pi-2025-0101-Supplementary-Material.pdf-45-KCNIP3_KCNIP3
Species: Homo sapiens
Database: Harmonizome dataset Rummagene Transcription Factor Associations 2026
Study: PMC12198892
Set type: transcription factor
Association: gene-transcription factor associations from automated text-mining of biomedical literature
Measurement: association by text-mining

Genes (48):
- ABCA12 (ATP binding cassette subfamily A member 12)
- ABCC2 (ATP binding cassette subfamily C member 2)
- ABCC9 (ATP binding cassette subfamily C member 9)
- ABCG5 (ATP binding cassette subfamily G member 5)
- AIFM1 (apoptosis inducing factor mitochondria associated 1)
- AKR7A2 (aldo-keto reductase family 7 member A2)
- ANO4 (anoctamin 4)
- AQP4 (aquaporin 4)
- ARHGAP20 (Rho GTPase activating protein 20)
- ARRB2 (arrestin beta 2)
- BLVRA (biliverdin reductase A)
- C9orf72 (C9orf72-SMCR8 complex subunit)
- CAMK4 (calcium/calmodulin dependent protein kinase IV)
- CDH13 (cadherin 13)
- CEBPD (CCAAT enhancer binding protein delta)
- CELF1 (CUGBP Elav-like family member 1)
- CFL1 (cofilin 1)
- CLOCK (clock circadian regulator)
- CLVS1 (clavesin 1)
- CUBN (cubilin)
- EPHX1 (epoxide hydrolase 1)
- HOMER1 (homer scaffold protein 1)
- HSPA4 (heat shock protein family A (Hsp70) member 4)
- ITGAV (integrin subunit alpha V)
- LMTK2 (lemur tail kinase 2)
- MAPKAPK5 (MAPK activated protein kinase 5)
- MFN2 (mitofusin 2)
- MMEL1 (membrane metalloendopeptidase like 1)
- MSI2 (musashi RNA binding protein 2)
- MSRB2 (methionine sulfoxide reductase B2)
- NEU1 (neuraminidase 1)
- PIEZO1 (piezo type mechanosensitive ion channel component 1 (Er blood group))
- PTPN5 (protein tyrosine phosphatase non-receptor type 5)
- RFC3 (replication factor C subunit 3)
- RTN4R (reticulon 4 receptor)
- SGMS1 (sphingomyelin synthase 1)
- SHARPIN (SHANK associated RH domain interactor)
- SIDT2 (SID1 transmembrane family member 2)
- SLC2A3 (solute carrier family 2 member 3)
- SLC44A5 (solute carrier family 44 member 5)
- SLC8A3 (solute carrier family 8 member A3)
- SLC9A9 (solute carrier family 9 member A9)
- SUCLG2 (succinate-CoA ligase GDP-forming subunit beta)
- SULT2A1 (sulfotransferase family 2A member 1)
- SYT11 (synaptotagmin 11)
- TOMM40L (translocase of outer mitochondrial membrane 40 like)
- TP53BP2 (tumor protein p53 binding protein 2)
- TPH2 (tryptophan hydroxylase 2)
